Epithelial cell, Prostate, Prostate Cancer
Mus musculus, CellMarker 2.0

Cell Ontology: CL:0000066
Papers: N-Myc-mediated epigenetic reprogramming drives lineage plasticity in advanced prostate cancer. The Journal of clinical investigation 2019 (PMID 31260412) | Tracking the expression of therapeutic protein targets in rare cells by antibody-mediated nanoparticle labelling and magnetic sorting. Nature biomedical engineering 2020 (PMID 32719513) | Regulation of CEACAM5 and Therapeutic Efficacy of an Anti-CEACAM5-SN38 Antibody-drug Conjugate in Neuroendocrine Prostate Cancer. Clinical cancer research : an official journal of the American Association for 2020 (PMID 33199493)
Tissue: Prostate
Condition: Prostate Cancer

Marker genes (5):
- Krt8 (keratin 8): experiment (PMID 31260412)
- Akr1b1 (aldo-keto reductase family 1 member B): reported as AR; experiment (PMID 31260412)
- Tacstd2 (tumor-associated calcium signal transducer 2): experiment (PMID 33199493)
- Chka (choline kinase alpha): reported as CK; experiment (PMID 32719513)
- Epcam (epithelial cell adhesion molecule): experiment (PMID 32719513)
